# Nfyc (nuclear transcription factor-Y gamma)

Organism: Mus musculus
Source: TransmiR v3, literature

Activated microRNAs (2):
- mmu-mir-130b: PMID 25204661
- mmu-mir-301b: PMID 25204661
